# FLI1 (Fli-1 proto-oncogene, ETS transcription factor) (part 4 of 10)

Organism: Homo sapiens
Source: GTRD 20.06
Method: at least one ChIP-seq meta-cluster of the factor in the promoter, -1000 to +100 bp from the transcription start site

Bound genes, continued:
TAOK3 ENSG00000272921 KATNA1 ISG20 ADGRE2 RN7SL546P ENSG00000227813 VMA21 RNVU1-28 ENSG00000271855 KIF9 SNORA64 SLC60A2 SLC7A5 SLC35A4 MTCH2P3 HNRNPL SCLY DYDC1 TTC24 HACD1 RNPC3-DT ENSG00000254670 AC053503.5 DLX2
ENSG00000261637 SERPINB9 SC5D TMEM132E NF2 SEMA4C AL360089.1 ENSG00000255734 AC105362.1 ENSG00000272888 AC068025.1 BATF3 ENSG00000250973 ZMAT3 SPEM1 PLS1 TIMM22 RPS2P31 ZFYVE9 NOX5 ENTHD1 SLC11A1 SH3GL1 ENSG00000272916 LRRC63
ANHX TNFRSF12A ENSG00000234663 PGD UGT3A2 POMK EFCAB3 ENSG00000249319 LINC01704 ENSG00000249189 AHNAK LPIN2 PRR15 GOLGA7 NDUFS4 TMEM17 OGA ENSG00000261714 DNAI7 RPL11P1 SNRPF-DT ADAMTS16 MTHFS TRAJ56 ENSG00000274693
PPP1CB AL450468.1 ENSG00000232994 RN7SL819P TMC8 PIP5K1A LRRC52-AS1 F2RL1 ENAH ZNF710-AS1 ENSG00000230438 FMNL2 PI4K2B CAVIN2 IER2 TMEM263-DT PNPLA6 TAF1B HSPA1A MIR4697HG TNNI1 TRBV11-3 LOC100506235 ACTR3-AS1 ENSG00000267110
PIGP PTGDS BAHCC1 RNA5SP471 ADAD2 NENFP3 ENSG00000211678 ENSG00000223867 CD68 PFN1 ENSG00000260005 TONSL HPD ZNF775 RAPH1 SLC5A3 ZNF252P-AS1 ENSG00000254987 TEKT3 FGD5-AS1 RNU6-995P CCDC51 ARHGAP33 ENSG00000237004 CDK5RAP3
LINC01998 KANSL1 SPCS3-AS1 GRAMD1C AL161421.1 ENSG00000279799 LTA4H H2BC9 PISD AC006116.10 CD300LB BAG4 FXNP2 EOGT ENSG00000226212 SDHB ENSG00000257343 NRSN2-AS1 NUTF2 PTGES2-DT AC135782.3 SPINT2 ATP6V0E1P1 SLAMF7 ENSG00000283321
THAP12 CLEC4E EXTL2 SPNS2 IL20RB SUSD1 MYDGF MPIG6B FLOT2 SCARB2 TRAJ22 LIFR AL035658.1 LINC00877 KRTAP10-3 UBA1 TTI2 LRRC59 IMMP1L FLRT2-AS1 GREB1L-AS1 OR2G1P DLGAP1-AS6 RAET1E-AS1 RPL21P17
OR6M2P PARP2 GPC4 ENSG00000270957 RBMS3-AS3 MIR148B PRDM6-AS1 AC009812.1 ATCAY TWF1 AC084082.1 FOXO1 ZNF669 CRACD CDIN1 ENSG00000224307 C20orf203 AL513523.3 FLAD1 ENTREP3 ENSG00000276538 ENSG00000245112 SAXO3 RBKS LTBP1
ADAM5 SNRPD1 MYCL-AS1 OCEL1 POGK ENSG00000244668 NFAT5 MRPL16 FOXN3P1 ENSG00000260057 ACADL ENSG00000255234 SETD4 PDHA1P1 OSGIN2 ENSG00000252839 ABCD2 PAPPA-AS1 PLAC9P1 DAB2IP POLR2J2 HSPA4L ENSG00000228432 NDST3 FNBP1
BBX OCIAD1 SCRN2 NDST1 AL591845.1 MRO ENSG00000224080 ENSG00000253961 GDF9 TMEM185A MUCL1 PDF TET2 LOC100129923 DAP3 AC100778.1 TRAIP ENSG00000276496 AC015819.1 LINC02897 LAMB4 ATXN2-AS SLC50A1 ZBTB45 LINC01979
SKI TERC ZMYM3 ENSG00000257818 TRBV4-2 PLAG1 JHY BATF2 SPINDOC AFAP1L2 BCO2 ENSG00000233410 MUC17 IGLV1-44 RPL13 DPY19L2P4 ENSG00000233673 AFG3L1P SPATS2L MCPH1 SLC2A13 HDGFL3 ENSG00000278498 ENSG00000265451 MARCKSL1
AC090193.1 ECE1 IL13 ENSG00000279933 PPM1E AC106872.9 LINC00303 LOC390282 TTC23 ENSG00000254871 C1orf50 ENSG00000224161 SMG8 KCTD15 NCOA4 FBXL20 ENSG00000270614 FAM99B CSGALNACT1 PLEKHA4 L34079.3 AC078922.1 MTG2 ZNF649 PDK3
SNORD49A AC092071.1 NPNT AP001160.4 ATG3 HPYR1 UBAP1 CCK ENSG00000279858 SRRM3 LOC100421400 HLA-DPA1 ENSG00000177261 ENSG00000261029 GAST IGLV4-3 ADNP-AS1 HEBP1 ENSG00000233695 EMC10 WDR73 HAPSTR2 RAMP1 ABHD15 FAM81A
ISL1-DT AC009065.5 CCNY COL9A1 PSMB8 ENSG00000205018 TSNAX-DT RFXANK KCNAB3 MYCBP2-AS2 MZF1 FLVCR1 GEM RN7SL34P ENSG00000235420 RGS16 ENSG00000213016 LCDR AC010266.1 HMGN3 ENSG00000231529 TOMM40 LOC124903423 DCHS1 MPP7
MAPK9-DT SWSAP1 CIMIP4 LINC00705 ATP5MC1 TUSC3 CLCC1 MYH7B CPNE3 FUT8 ARHGEF4-AS1 ENSG00000256500 ENSG00000227018 PNLDC1 POLR2G EXO5 UBE2K DGKG SLC6A19 GZMOP LLGL1 XKR4 MEIS3 ASCC2 ENSG00000235095
ZNF283 ENSG00000224426 ENSG00000279495 WDR7 ENSG00000273340 ANKRD60 RASSF1 FOXD3 TRIM55 ENSG00000280105 ENSG00000224078 IQCF1 MSL3 SLC47A1 TRBJ2-1 UCKL1-AS1 AC011483.1 LOC124900440 AC008705.2 DIO2 LTO1 PCGF5 FAM221B SLC27A2 EXOC3
DHTKD1 RPL17P18 SDCBP2 WASHC4 MAP3K1 WWP1-AS1 AC004870.2 PTX3 PRSS42P ENSG00000234026 CRMP1 SERPINE3 CCDC102A LINC00174 LHX4 UAP1 AC063977.6 C1QTNF9 ENSG00000233672 ITPR2 DNAJC8 MMAB EMC1 PHACTR3 FRG1BP
ENSG00000213904 BCL2L2-PABPN1 ARNT2 MIR944 AL022313.2 RN7SL329P PBLD PTCH2 AL157762.1 ENSG00000225978 GGACT RPL7AP47 BRD3 LOC105372441 RPS17 COL1A2 SFT2D3 AC009560.1 ZNF560 PDE9A ZNF135 LGALS9 GZMM ENSG00000250432 AL357833.1
ENSG00000272897 RPL19P1 ENSG00000224829 HS6ST1 SLC35F2 WWC2 ENSG00000271443 SNX30 BARX1 ARL17B CLSTN3 RNF216P1 AC243960.1 MACIR MRPS36P3 LINC01840 BCLAF1 AC079910.1 RN7SKP46 SBK2 AC079178.1 ENSG00000229112 RPL21P4 AC144450.1 NME7
OR8B10P IGLV3-19 AC084125.1 NPHP1 RBM5-AS1 AC010445.1 ENSG00000219682 SFN PTGR1 DMC1 ENSG00000243304 ESCO2 RELCH CLNS1A ZKSCAN1 AP1M1 TUBGCP2 CWF19L1 SPRYD4 LOC375196 ST13P20 ELOC ENSG00000236527 GJD2-DT ALDH1B1
LRRC37A6P UBR2 ATP11A SIAH3 ADGRG1 GLB1L3 KBTBD7 ENSG00000269998 ENSG00000267681 LOC105372480 BBS5 ADH5 ZNF638 AC104472.1 DHX32 ENSG00000231466 RNU6-433P ENSG00000253355 ANXA11 LINC01499 SH3BP4 AL365356.3 ENSG00000278914 FAH ENSG00000248651
FAM13C LINC00869 ENSG00000268049 PTGER2 CDIPT FKBP7 HMX3 ARSJ AC103794.1 RPS10-NUDT3 AL583722.4 ARL3 BLCAP FBXO3 PCED1A SAMD5 SLCO1B3 NOSIP SMIM20 ENSG00000278918 YBX3 SFRP5 ZNF684 ENSG00000270269 AL450003.1
LRRC37A17P LUZP4P1 ENSG00000272693 AC106873.1 ENSG00000228835 RPL18P8 AC027088.1 RN7SL521P CAT PTGDR2 ETNPPL AC025154.1 PTENP1-AS ENSG00000227486 TNRC6C-AS1 NCOA5 STK36 AP001007.2 CCNH AQP6 DDB2 ENSG00000233827 SORBS2 FER1L6-AS2 ENSG00000248334
PRMT1 PLPP2 RNU1-114P TPCN1 AC062015.1 SNX8 ACTL10 ENSG00000278400 ABCC1 LYSET AC005746.1 CDCA7L SLC30A5 ENSG00000226819 ENSG00000251627 MYOF MOSMO DUT AL591848.4 SAAL1 SPRY1 OR7E35P ZNF830 ENSG00000259375 AC012511.1
FCF1 GALE RN7SKP168 ENSG00000279691 ENSG00000280187 LMO7-AS1 MTSS1 LIN9 ZNF516 PARD3 ADSS2 IL15 EXOC4 HS3ST6 ENSG00000224318 ALDH7A1 POLR2J2-UPK3BL1 WDR83 FAM174B ZFP28 ENSG00000226507 LINC00604 ZIC2 NISCH DNAJC6
NLRP12 PSMD7-DT MIR7850 ANTKMT GSTM3 SRCAP CFAP54 ENSG00000229122 SLC15A3 LINC00636 MIR4477A DERL1 TMEM220 HSPBP1 ENSG00000254678 CYSRT1 SEMA7A RNU1-38P NOTCH2 SNHG7 PFN4 ENSG00000235088 ENSG00000244039 TMEM182 ENSG00000259717
GALNT9 LINC02324 CRYBG2 ROBO1 AC124861.1 YLPM1 BCRP8 IER3IP1 ENSG00000255230 PLXDC1 ENSG00000272525 AL353803.4 RPUSD2 LINC00334 OR8A1 ECD NR5A1 ENSG00000214269 UBE2D2 RAB11FIP5 TLR3 ENSG00000250496 ENSG00000254894 PAIP2 SLC2A6
KPNA4P1 CCNP CMKLR2 ENSG00000283669 AD000671.3 ENSG00000264772 CCDC88C-DT PLA2G4E-AS1 CBR3-AS1 ZCCHC18 SP8 APOL6 AL445423.1 ENSG00000250417 TRIM27 NRM INSR SGMS1 C20orf141 ENSG00000278181 ZNF888 ENSG00000250329 RPL23 FEZ2 TMEM107
LINC02093 DSN1 LOC105378289 AC092902.2 PSD3 LOC107984399 MARCHF4 PRKACA ENSG00000231031 ATF1 GTSE1-DT STOX2 MBTPS2 RGL3 PTGR3 PER2 DRC3 VWF ENSG00000278952 ENSG00000279067 SSR3 LRRTM2 GPR6 PNPLA8 PALMD
AL031674.1 GRM2 MIR4458HG TEDC2-AS1 ENSG00000231547 SYT3 LOC101928450 EEF1D ENSG00000278050 NUP42 MTCL1 IL17RD LOC100421468 KIAA1328P1 SOX18 ENSG00000274430 ENSG00000225864 RARRES2P6 POLR2I GDF3 MIR7153 STMP1 FAM43A RNU6-1275P VDAC2
CYB561D2 ASMER1 LYLDT1 ENSG00000256826 CU104787.1 ENSG00000255422 AHCYL1 LOC105379030 SCUBE1-AS1 MPDZ PRKCZ-DT ENSG00000229836 CD81-AS1 ASH2L ENSG00000271697 AC005759.1 ICE1 IFT122 GNAQ ICA1 TSPAN16 CEBPA-DT COA4 RPS7P4 AL390037.1
SPAG6 LRRC8C-DT NKX2-5 AL022323.3 ADAMTS17 PDIA6 AL357054.3 HORMAD2-AS1 UBE2B PRAP1 H2BC2P AC004053.1 ANKRD17 ZFP2 LINC00710 AC008764.7 ENSG00000256913 GRM8-AS1 AL353803.2 SNORA80D ENSG00000262402 TNFSF8 FBXL22 MIR4645 RNU6-176P
ENSG00000264527 ETS2 GLOD4 AC004854.2 GET3 ZNF749 HAP1 ENSG00000215296 PSRC1 PRPSAP2 B4GALT4 GGA1 RN7SL250P DAPK1 LOC124906348 MICALL1 FAM86EP ENSG00000231398 LOC102467226 MED12L RNF146 DPY19L2P3 H1-3 NIPSNAP3B ENSG00000254966
TRDMT1 ENSG00000273784 ENSG00000238287 ENSG00000269037 BRD10 ENSG00000267312 GMCL1 TMED8 ENSG00000238041 CFAP221 TRIAP1 TECPR2 BUB3 TMEM41A ENSG00000233868 CA3 ENSG00000271335 CCAR1 GPR199P AC007036.2 SF3B5 DNMBP-AS1 CCL7 ENSG00000231113 AL132857.1
ENSG00000275071 KIR3DL1 HGFAC RIPOR3-AS1 SERTAD4 DEFB135 PAEPP1 ZNF665 SLC30A7 XPNPEP2 DNAJC3-DT BDKRB1 CT62 ENSG00000225693 VPS16 VPS33B-DT PCNX4-DT USP13 RTP4 TINAGL1 ENSG00000231353 ENSG00000227245 SLC22A2 SLC6A8 ATG12
KANSL1L HDAC4-AS1 ENSG00000259738 PWWP3A ATP6V0A1 NGEF LINC00886 AC114341.1 ATG2A SCARNA12 LDLRAP1 ENSG00000268723 GMFB FNIP1 ENSG00000238132 ENSG00000267583 RNA5SP258 TMEM59 CTNNA2 ENSG00000250031 RNU7-67P RNU6-363P ENSG00000278572 ENSG00000280035 FOXP1
MEIOB ENSG00000215286 LAMA5 MIR194-2HG AL161729.1 ENSG00000204060 CCL22 TMEM150A LOC124907890 SNX7 LOC105370792 GPR171 RN7SL78P AC018511.2 AC132872.3 APTR GMNC NCF4-AS1 AC008734.2 PRPF19 BRDT MIR4269 LOC124901582 LRRC8B ENSG00000267408
SMTN H3-3B PITHD1 ENSG00000272734 AC005856.1 KPNA7 CLEC16A VCPIP1 RNU5D-1 KRT8P12 MTDHP5 KCNIP2-AS1 MIR4302 CFAP53 BX322559.1 SECTM1 AC018552.2 TMEM37 AC092800.1 AL161640.1 CEBPG EMP2 PNPLA7 ENSG00000227513 MS4A14
LTF BCAM AC117503.1 RNU7-160P REPIN1 THG1L DKK2-AS2 ENSG00000260441 ENSG00000261864 LINC02210 AKR1E2 SCN2A ENSG00000279588 ENSG00000248493 ERBIN ENSG00000233264 LINC01470 PLEKHO1 ASIC4 PRKY CNTN2 ENSG00000260455 ENSG00000239523 ZNF849P UEVLD
RNVU1-19 TANK KIF3C ENSG00000214369 ACTL6B BHLHA15 ENSG00000279048 PES1 AC025946.1 PTMAP5 POU5F1P4 HERPUD2 AP3M2 TASOR2 COASY AC015712.1 AF186192.3 ENSG00000225442 AC009292.2 ENSG00000229101 MPHOSPH6 ENSG00000277035 SREBF1 ATP8B4 ENSG00000230465
CYP4F11 GPM6B RNU6-792P TDRD15 Z97192.3 JAZF1 LINC00851 MIR4252 ZCRB1 AK6 LNP1 ENSG00000226067 SEPTIN1 FCRL4 ENSG00000198526 ENSG00000264070 SEC63P1 NRG2 RFC3 ENSG00000254067 ENSG00000229143 ENSG00000255725 ARID3C ZNF529 PGM3
GPC5-AS1 MSL3P1 LINC02623 ZDBF2 HOXC13 ENSG00000283563 HSD11B2 AL392086.1 NGDN AC020765.2 KDM6A GPR143 RPL18P11 MDS2 ENSG00000268849 OR14K1 RNA5SP248 AL358115.1 ENSG00000248949 PURPL RAG1 SQOR ENSG00000231123 AC104564.4 DENND6B
TRAPPC12 ENSG00000237661 FIG4 AC011899.3 GAMT AHNAK2 RALGAPA1 ENSG00000235489 FAS LOC124902769 PPP6R3 TMEM183AP4 ENSG00000223586 CILK1 ENSG00000236094 PRKAA2 RPL9P16 SRSF10 ENSG00000159247 AC131159.1 ABHD16A PIRAT1 CRELD2 SAMD9L SRGAP2B
DLX2-DT CSNK1G2 ZC3HAV1 ENSG00000254105 TXNDC9P1 LRRC3B MRPL32 TRAJ32 OR4K11P HSF1 DMP1-AS1 RAD51AP1 ZNF277 CYYR1 RANBP10 ENSG00000280333 DENND4B ENSG00000230216 LOC124905134 ENSG00000181511 CAB39L ENSG00000257407 NSMAF MIR6090 CACNA2D4
MIR378E DMXL1 RPL23A ALG2 PIPSL ARHGAP8 ENSG00000271581 POLR1F CHAF1B NMT2 GPR84 ENSG00000130201 BCAS3 ENSG00000196605 PLEKHA7 CABP7 AC012508.1 RPS27AP6 AP001453.1 ENSG00000255992 ENSG00000261332 PLEKHS1 RNU6-1091P IRF2-DT ENSG00000225446
CDKAL1 ENSG00000234683 TRAV9-2 NPPC GTF2F1 IGSF23 EFNB2 RHOH RPL36 SIGLEC10 SELENOH ENSG00000256540 AC087430.1 CCDC63 ENSG00000228293 QTRT1 GIMAP6 ENSG00000279179 ZCCHC7 PLPP6 PRKRA ENSG00000224521 TRBV12-1 WRNIP1 ZNF524
PHF21B LINC02153 ENSG00000254572 SHROOM3 CADM4 ENTPD3-AS1 ADGRG5 AC105020.6 ENSG00000249209 ZNF609 WWP1 PITPNM3 AC119396.1 KCNIP3 MON1A BAZ1A-AS1 LHX1 TRIM33 EML6 AC009271.1 CDK1 CHD2 CLDN6 ENSG00000261717 BIRC6
HLA-DMB DCTN1 PODN PRDX5 SSBP3 AL136181.1 CCDC149 HPF1 ANKHD1-DT MYL2 LARP7P1 AC009063.1 ENSG00000231905 BRCC3 PDE2A HMGN4 GBGT1 NAP1L1P1 TIMELESS MCM7 DIAPH2-AS1 TIMCC ENSG00000259098 SDCBP2-AS1 RNU6-730P
ENSG00000218672 KLHL31 NAT9 AC100803.3 RPS6KC1 IL18R1 RN7SL172P AL078581.4 ACTN1 AL158817.1 AC023469.2 LAD1 SAMD13 TCFL5 LOC124901508 AC104564.2 TEX26-AS1 MIR3190 MIR4432HG ENSG00000271430 SLC7A4 TSPOAP1-AS1 NOAZFP LOC105375903 LINC00426
NDUFA1 LMAN1 CETN3-AS1 LINC01904 NXN LOC101928924 TTC22 ARMCX5 NCALD KCNJ4 ENSG00000254635 ENSG00000224237 USP18 ENSG00000278013 PSMB6 AC091045.1 VEGFA RNU7-60P ENSG00000228620 EIF2AK2 ENSG00000269737 PLXNC1-AS1 ENSG00000280850 OOEP AL359682.1
HGH1 LOC102723944 RN7SL38P NAA35 PHLPP1 LBR SCAF8 AL356289.1 AL139124.1 TBCB SSB LOC124904917 RNU2-12P AC091053.1 ENSG00000214190 MIR1225 FGL1 AC091271.1 GADD45B ZNF641 ENSG00000259784 MMUT PDZRN3 TARS3 RFPL3S
CDKN1B EIF3D ENSG00000259589 RPL21P126 AC134043.2 LINC02848 IGHV3-66 CNR1 ENSG00000234962 LINC01623 AC144836.1 AC106820.3 PRKCQ IL5 AL671710.1 ACOX1 IRAK2 SLA TRAPPC14 PRNP KCNJ2 AC073343.2 ENSG00000279601 GABARAP SMG1
HBEGF LTV1 EFCAB13 AP5Z1 HLA-DPB1 AC147067.2 ARL4C INS ENSG00000260328 ENSG00000267036 TMEM11-DT NLGN4X ZDHHC13 RABGEF1P2 AC106795.2 RBL1 THSD4 ENSG00000235243 METTL26 POU3F4 ENSG00000251635 AL031600.3 AL359979.1 KCND2 AL445645.1
PFDN2 ENSG00000232553 OFD1P17 BFSP2 MIR1471 AC012368.1 PSMC5 LOC100130612 ENSG00000270149 ANAPC1 MAFG-AS1 ATP5ME MYH9-DT STX5-DT MPV17L2P1 RNU7-51P ENSG00000214772 SELENOF AL138895.1 ENSG00000270714 CDC20B STAT2 RN7SKP179 SNX18P2 AFG3L2
WWC3 VPS29 MT-RNR2 PAK1IP1 AIFM1 YDJC PGBD2 GK AC011472.3 ZC3H6 DUS2 ENSG00000227175 ZFHX3-AS1 MYO18A ELFN1 ENSG00000276706 AC008406.3 ATP5PO ASRGL1 FPGT ABCA17P ENSG00000232057 ARV1 FAM86B1 AC022148.1
ENSG00000279086 VAX1 STX18-AS1 MGAT4A WHAMM SALL2 ENSG00000250622 LINGO1-AS2 PCSK1N SLC5A1 GNL1 ARHGEF15 APOO PPP1R14A CKAP2 ENSG00000256465 ENSG00000278934 COX6A1 TRAJ55 MIR7854 ENSG00000279859 TRG-AS1 IDUA AC025259.1 ENSG00000248745
UBE2V1P4 ENSG00000237264 ENSG00000250727 DIAPH2 CDKL2 TPRG1LP1 RDUR ENSG00000231827 TRAM2 CLPS SMPDL3B LOC729998 MYLK3 SIL1 RNU6-119P ENSG00000266473 LOC100420423 TBX18-AS1 CLEC2B ENSG00000241641 SYNC WFDC2 ENSG00000268149 RNA5SP492 KRABD2
ENSG00000266989 RNU6-752P P2RX2 PEDS1-UBE2V1 TMEM181 LINC00336 AC105105.1 ENSG00000223117 PDCD2L NUB1 TPD52 SPINT1 TMEM231 AC034229.1 TTLL10 MAFG MT-ND3 ENSG00000175779 TRGV3 LOC124900275 TEAD2 PAPOLA AC078842.2 PCBP2 ENSG00000236751
RAB7B AL118522.1 UBLCP1 ERAL1 TLE4 MCOLN1 FIP1L1 ENSG00000264943 AC002310.4 GTF2H3 SNORD14D CIMIP2A IREB2 NQO2 ENSG00000231147 CPEB1 UBAC2-AS1 POF1B MAEA ENSG00000229792 TMEM150B AC007922.1 HAVCR2 NAT14 ENSG00000272679
TBC1D8B MSH6 CETP MARK2 KLHDC2 ENSG00000223478 ENSG00000226085 ENSG00000263917 GPR85 GGCT PROM2 XKRX MSI2 ENSG00000234122 CLDN15 PARP1P1 AC018521.4 KIF26B Z97353.2 SIN3A INTS1 GCFC2 AC019193.2 LTN1 KCNJ5
LOC105371757 CNTN4 PPP1R12A ENSG00000120709 COQ5 ENSG00000251215 RN7SKP241 ERP27 CEMP1 SLC2A8 RN7SKP98 ENSG00000279340 LOC124905092 ENSG00000230671 AC092171.4 GFI1B LINC01925 APEH AC135178.2 SOBP MIR3928 AC061975.7 DONSON HYCC2 RPS8P3
ENSG00000251298 GCC2-AS1 KLHL11 IPO9 LINC00703 MIR548AE2 AC073525.1 FBXL7 SNORD13 ENSG00000227482 MIS18A TNPO2 AC012150.1 MOSPD3 AC020659.2 BTBD7 GTF2B SLC9A7 GPATCH2 LIPT1 NR1D1 REXO1 CFAP97D2 EPHA7 GRM7-AS3
ENSG00000229020 ITGA2B PRELID2 LINC02541 MDP1 PITPNM2 ACSF3 HIF1A REST SNX6 PAWRP1 CATSPER2P1 ZNF433-AS1 TRPV4 C8orf88 ACTA1 MEF2C AC129492.2 SNORA68 ENSG00000223984 ZNF365 LINC01508 TGM5 FRAT2 SEC22B
ENSG00000235563 ENSG00000226808 RAD21L1 ARSB ENSG00000254027 RNU6-709P DNAJB5 EPS8L1 ENSG00000255400 GPAT4 PLEKHG1 ZNF573 FIBIN LINC00574 SNORD115-36 ENSG00000237728 ENSG00000250914 CTRL ZBED5 TMUB2 RGN TULP3 CCDC167 ENSG00000259238 SPAG5
GTF2IP4 SPTLC1 SAT1-DT SLC4A5 ENSG00000220871 TRBV13 CRYZL2P-SEC16B RNU7-116P ZNF569 LOC124904152 PLLP CCDC162P HAUS5-DT ASL DNASE2 SNRNP25 ODAD1 LOC124900305 ENSG00000217643 QPRT SLC38A2 ETS1 LINC02090 CPT1B ALG1L2
LINC00917 PNCK BAIAP2L1 ADRA1D AC034102.3 EIF1B ADPRS HCFC1R1 DOCK10 TXNDC5 PTPN18 SH3GLB2 ENSG00000230618 DEPDC1B RNF212-DT TGDS JAML RPL13AP20 LINC02213 SLBP MRPS35 KLHL3 IGSF11 POU2AF1 ELN-AS1
LRCH1 ENSG00000280649 ZHX1-C8orf76 AC103855.3 LINC00863 SELENBP1 ENSG00000259461 JTBP1 TNFSF12-TNFSF13 AL008628.1 PROX2 ENSG00000227271 ENSG00000267598 PRRX2-AS1 TIMM10 CIBAR1 AC131934.1 RPL38 AL135923.1 CCR5AS GLYATL1-AS1 ZCCHC12 ATG9B OASL2P SNORD55
ARL5AP3 MSC-AS1 ENSG00000269460 ENSG00000235415 ASB7 MIR130A TMEM50B UQCR10 ENSG00000227110 LSMEM1 TMEM242 ENSG00000233705 ZBTB18 LRIG2 STXBP2 OR1F2P MIR6757 ARL6IP5 NUP50 AC093249.2 TSPAN10 ENSG00000231162 UPF1 CAPN7 SMARCAL1
BTN2A1 MLLT11 PIK3R1 ROSSALIND ARF4 ENSG00000274322 MIR3165 ASB11 AC004522.3 AC007249.1 CACNG2 POFUT4 AC122719.2 LOC105372187 ZNF620 ATAD2B MRPL19 ARMCX5-GPRASP2 CKM ENSG00000259555 AC116021.1 CADPS PGRMC2 RNU6-1262P PLEKHG5
KRT18P42 AL109976.1 PARD6G-AS1 PRKCI ENSG00000271200 MIR7-2 ENSG00000280233 SIGLEC8 LINC01275 MYBBP1A PRUNE1 LOC100506474 TSR2 MRPS21 ENSG00000257830 ACSF2 BCL2 ENSG00000271543 AC060766.4 SLC6A1-AS1 CD9 GOLM1 MVD MYL3 ENSG00000241043
RGL1 PIGW ENSG00000259347 ZEB1 AC003688.2 ELOA TP53I3 ANKRD42-DT ENSG00000253981 LINC01116 BSG LIMA1 UBTD1 GSKIP OR7E46P ENSG00000254265 HECTD1 AP005329.3 AL110292.1 TMED7-TICAM2 HOXD13 STRN4 GUK1 C12orf42 CCNJ
PSENEN AC011498.2 MAPK8 AL136361.1 CDKL5 AP003027.1 LINC01582 GFPT2 AC111194.1 ENSG00000227702 MTNR1B ZNF780A AC006270.1 FAAP20 OGG1 BTN2A2 RNF32 STBD1 SPAG17 HTATIP2 RTN4RL1 WDR19 RPS6KA4 TRADD ENSG00000226468
CCR1 AGAP1 ISL1 ZSCAN16-AS1 ENSG00000235021 GNPNAT1 HOMER3 MIR7150 LOC100420572 ORAI3 SLC67A1 TMEFF2 TEC CENPS-CORT MC1R CEACAM20 ACTL7B AC002368.1 CARD14 CHODL CCN3 ENSG00000258981 LRRIQ3 FAM174A DDAH1
ENSG00000226352 AP3S1 CAPRIN2 ZNF69 PABPC5 DBNDD2 LOC105373643 NKX2-3 ENSG00000228393 ENSG00000250385 CASP2 WFDC1 AC009318.2 ENSG00000204031 ENSG00000236156 MIR7-3HG LPP ABCA15P MIR455 MIR4456 MIR3649 AC104506.1 ENSG00000277427 ENSG00000280003 KHDRBS1
MOCS2 AC021739.2 PDCD2P1 RALBP1 MIR4740 ENSG00000234695 MIR6821 ENSG00000283408 ENSG00000247134 HLX C1QTNF3 TIPARP Z92544.2 MT-ND2 LINC01558 AKAIN1 SQLE NRF1 JADE3 PTH2R CEACAM3 AC008875.1 ENSG00000233664 IL15RA CORO1A
SART1 TMEM183A LRIT3 LOC780529 ZBED3-AS1 ENSG00000249264 AL442125.2 LINC02218 EDRF1 EIF4H ADI1 ENSG00000234775 RPS20P29 METTL25B LINC00506 PCOLCE-AS1 AL513190.1 GATAD1 MAPK6 LINC01703 DEPDC1-AS2 ZNF80 SUCLG2 LRP4-AS1 AK3P3
ENSG00000253801 RGS18 SCO2 PGCKA1 PRDM6 CSF2RA HAPLN2 CRIM1-DT MGAT4C LOC124904769 ENSG00000233542 LOC112268475 LINC01635 AC023794.5 ENSG00000263307 XPOTP1 MIR3202-2 DOK1 PRLH GALNT2 ENSG00000283233 PTPRC-AS1 CSMD1 ANKRD62 WDR25
AC020661.4 ENSG00000225028 AL355870.1 EFCAB10 SFPQ ATG2B AL162595.2 ENSG00000224063 LOC124902537 MIR4748 RHBDF1 C20orf96 RNU7-102P HDHD2 PTOV1P1 GRHPR TRIM34 ENSG00000233020 FUT4 ATXN7L3 MRPS25 ENSG00000262583 ENSG00000259060 H2AC7 ENSG00000238150
FAM124B SYNGR4 LINC02470 ENSG00000241473 AL133343.1 KIRREL1 GPC2 HEY2-AS1 RNU7-57P UCHL1 NQO1-DT AP001469.3 ENSG00000266648 ENSG00000280444 MARCHF10-DT SFXN3 OGFOD3 RNA5SP123 C2CD2 AL354824.1 C11orf68 LINC02424 AC009522.1 AP001062.1 ENSG00000261595
CD2AP COPZ1 AC022509.4 CARD11 CDX2 NOL4L ENSG00000248621 ENSG00000253798 SLC17A5 CDK2AP1 RCL1 FRMPD1 MATCAP2 NXPE2 ENSG00000223546 ENSG00000228525 CKAP2-DT RNU6-1313P FGD3 ENSG00000215158 ITGA4 IL13RA1 WNT3A FKRP ENSG00000278406
IQSEC2 ZSCAN21 KCTD16 ENSG00000237398 TTLL1 ENSG00000277994 PPFIA3 ENSG00000255339 ENSG00000199719 ENSG00000227864 LINC02997 PUM1 GALT DAB2 ENSG00000224540 EP300-AS1 AL136301.1 BRD3OS ZNF239 MFSD6L KIAA2013P1 DIXDC1 SCN4A ENSG00000250343 MKKS
EPPK1 SNHG28 TMEM132A SESN3 PLOD1 GLI3 ABI3 ENSG00000175170 LINC02674 ENSG00000280414 SNORA30 SEC14L5 AC022182.1 AC104411.1 STMN2 ASTE1 TRIM45 PRPH IARS2 ZNF606-AS1 ACADVL ENSG00000265099 CALU LRRC28 RCBTB1
GFRAL ENSG00000279306 YTHDF1P1 KLHL4 GLRX3 ENSG00000236021 TWIST1 CCL26 AC003070.1 ENSG00000279393 BX539320.1 LOC107986822 WNT9A ENSG00000281873 ENSG00000214900 ENSG00000254893 BRD1 TAMALIN AC073046.1 FARS2 ZNF319 ZIC3 PSMD2 LINC00376 CCDC42
RAPGEF3 P2RY8 ENSG00000229161 ENSG00000237522 DUSP18 RNASE2 ENSG00000229068 ENSG00000278962 HRH2 ENSG00000267530 AC021087.4 VIRMA-DT CLCF1 ENSG00000226781 ENSG00000256262 ENSG00000234699 AC008569.2 ENSG00000237920 LTC4S ZNF655 MID1IP1 EEF1A2 PAGE4 SLC17A9 FAM194C
LOC107985433 SSU72 ENSG00000251447 ANKRD12 LOC101929053 GDPD4 MID2 ZFP3 FKTN-AS1 LOC101926907 SEC24C XG LINC00316 TRBV7-6 IGHD4-11 EME1 ENSG00000269786 ENSG00000255336 LINC01195 ENSG00000261071 SSX2IP NLRX1 NRK AGA EPHA1-AS1
ENSG00000270604 ENSG00000227062 MMP19 SLC25A15 CEP44 TMEM132B HDAC11-AS1 ENSG00000243802 REN ENSG00000229785 SMAD6 MED22 GRB2 ENSG00000223734 PSMB7 CRIP2 METRN ZNF503-AS2 ENSG00000230084 PPP3CC SPCS2 HNRNPA3P12 IL6-AS1 AP000640.1 TMEM265
JCHAIN PTGS2 NAA80 PTCSC2 SCG3 LINC00968 KATNIP AC137834.2 FDPS ENSG00000177855 ZNF845 STOM PGP FOXO4 KMT2A FBXW11 MIR3663 ZNF395 MAML3 CRACR2A AC027763.2 UNC5CL ENSG00000243961 ENSG00000219553 ENSG00000271181
AC078777.1 ENSG00000259725 SLC38A12 NACA AAAS ENSG00000244513 TBX1 FBXL16 NSUN5P2 MAP2K7 SPOCD1 CLTC LOC102724511 LYZ LINC01679 MCHR1 POLR3D ENSG00000225938 SLC17A2 ENSG00000259722 COPS8-DT ENSG00000213790 ENSG00000241418 CCDC8 GLA
SLFN12 SRP54 DDR1 ZC3H8 PRLHR ENSG00000231764 MIR100HG EIF5AP2 Metazoa_SRP LOC124905176 MIR6860 PLSCR3 LOC124902709 PGLYRP4 LOC100419046 MRPL48 ENSG00000234567 APAF1 TSPYL5 RNF181 ZDHHC15 FEZF1 ENSG00000278928 TTF2 TMEM127
ENSG00000271047 CLCN6 ENSG00000259910 ZDHHC5 ENSG00000260565 CEACAM1 PKNOX1 LY6L ENSG00000250039 ZXDB SCRN3 FAM131C2P ATP1A4 ISCA2 ENSG00000093100 SKP1 ITGA2 AC106028.4 DLG1 KCNA4 TBILA AC245519.1 LOC124902847 CDC42 ENSG00000215909
ENSG00000283147 SNHG10 KRTAP4-9 ENSG00000243024 PAGE5 NDUFAF2 PCGF2 TPRG1L ENSG00000231513 ZSCAN1 TRAV13-1 ZDHHC11 FKBP4P6 ENSG00000226268 MIA2 TSN KRT18P31 ENSG00000279767 DTD1 FAM217A AP000472.1 PID1 STX12 ENSG00000273331 ENSG00000224594
OPCML ARHGAP15 PITRM1-AS1 MRPL30 C1QL1 SLC25A22 TRIM15 OSGEPL1 PLCG1 GABBR2 H2AC4 CALCRL HEXA AC008897.2 B4GALNT1 AL109936.2 DNAJC17 AC068473.2 AC007384.1 SNORD54 AGO3 RNF185 ENSG00000249286 TRIP13 CFAP97
TRIM26 SNORA21 CLDN18 DNAJC14 EPC1-AS1 RADIL ENSG00000273189 CAP1 ENSG00000231236 PACSIN3 CHCHD1 MICAL1 ENSG00000227832 ZNF585B OS9 MIR3180-5 GUCY1B1 DRC9 A1BG-AS1 SLC19A1 MIA3 ENSG00000256902 ANXA13 AL354956.1 XKR6
SOCS5P3 TFAP2E-AS1 HMGA1 GJA3 NXPE3 CASQ1 EFNB1 WDR27 CBX3P2 FRMD3 ENSG00000226098 SNORD34 HSPA14 ENSG00000259167 RTN4RL1-AS1 HMGA2 DHX30 ANXA9 LINC00293 ENSG00000257303 ZNF487 SLC12A9-AS1 CTSG AC022903.1 HSPA12A
OLFM2 DUSP26 PLXNB1 AC090987.1 LINC01844 GABRB3 AC010319.4 CLECL1P LOC124904882 ATP6V0E2 ZNF582-DT MEN1 ENSG00000249157 POLD2 SUGT1-DT EID2B ENSG00000227755 ZNF8 ADGRF5 AP000892.1 NR1H3 NEK4P2 RNF223 ENSG00000250860 MTMR11
ENSG00000278973 ENSG00000214534 LOC100288208 HCCS BASP1 TERT ENSG00000255949 C20orf204 ENSG00000249085 C6orf58 MYRF-AS1 AL513211.1 AP002383.2 H3P29 CLN8 TJP1 RRP7BP STAB2 ENSG00000259609 FAM174A-DT CIMIP6 LINC00473 TDH SLC25A33 CXCL11
DHDH MYEOV HAVCR1 POLR2H ENSG00000271857 MT1H SAMD15 CNPY2 ENSG00000247311 GHRL CDH4 LOC105372107 CDC42BPA SNX20 ANKHD1 R3HDM1 TOLLIP SEPTIN7 LY86-AS1 SLC25A41 ENSG00000258285 PDE4DIP RSAD2 KCNMB1 ADAMTS4
GBX2-AS1 ENSG00000232756 C6orf120 GXYLT1P5 MANEA-DT TP63 PPP4R2 FXYD2 SMARCA4 ENSG00000233858 ENSG00000234535 MND1 MIR4664 SPOPL AC091849.2 NDUFC2 NPHS1 PTPN1 CDT1 CEND1 AC019254.2 AC098850.2 RUVBL2 LOC403312 SLC71A3P
ENSG00000213985 CCDC174 LILRA5 ARPC4 RPSAP46 BSN-DT AC117500.3 TK1 CLCN7 DNASE1L3 INHBA LLGL2 ILF2P1 KCNB2 BCKDHA AF111167.1 TRABD2B ANKRD36C PYROXD2 ZNF286A ZFHX4 TRAM1 ENSG00000271714 NOP2 ARHGEF26-AS1
BCAR3 ENSG00000266282 RNA5SP221 SNORA17A GLTP ERMAP CHGA KCNQ5 AC073263.2 MLN ZNF786 PARP3 RNU6-296P IL1R2 PABIR1 CTSH ENSG00000234862 WNT10B ZNF77 AC026336.3 MVB12B MIR502 ENSG00000226822 ENSG00000179997 IMP3
HDLBP RNU6-1136P LINC02909 ENSG00000234355 C1RL-AS1 LINC02709 ENSG00000228275 ENSG00000266907 FAM20C ENSG00000233509 IL33R AC006017.1 PAGR1 ABCG2 ITIH4 AUTS2 SEMA3E TERLR1 ENSG00000229357 AP000766.1 OR7G3 LRIG3-DT ENSG00000283143 MTDH MLH3
ENSG00000239881 ENSG00000261431 ZNF703 ENSG00000177776 ENSG00000239967 RASGEF1C DNAJB14 AC108449.1 ZNF385B UBR7 DHFR2 ENSG00000273870 RNF103 ENSG00000258376 SMYD5 ATRX XXYLT1 WASF1 AC004069.1 AC092535.4 GGTA1 RPL22 WHSC1L2P MAT1A CDC40
ZNF853 UBAP2L TTLL8 ENSG00000177738 CLXN AC008731.1 STX16 MTTP RNU6-1144P COX7A1 ENSG00000260274 TPSD1 KDF1 ZMYM1 TRAPPC10 ENSG00000259353 IPO8P1 ANKMY2 AC011840.2 RNF139-DT ENSG00000280099 ENSG00000226239 DIP2B SULT2B1 AC005342.1
ENSG00000249743 LINC02381 AC026620.1 TRBJ2-2 CABIN1 HEPHL1 BAMBI DLX3 SMAP2 ALDH1L1-AS2 CDCA2 INTS5 ENSG00000254198 RN7SL838P PRKCB RABGEF1P1 ZBTB8B MLECP1 ENSG00000264920 OR4K15 SLC4A11 SOX3 AC133065.1 LYPLAL1-DT PLEKHG7
IL6ST-DT LRRC7 LINC01585 TOM1 LCP1 BEST2 AC022893.2 ENSG00000214145 CCM2 LMBR1 DDX47 MAPK8IP3 UBFD1 NPTX2 ENSG00000111780 ZFYVE26 TEPSIN BCAN-AS2 ENSG00000231550 TMEM245 AC113133.1 MIR5008 ENSG00000234595 LIN7C LOC317727
PRKG1-AS1 NRG4 DBP MYCBP2-AS1 SLC2A5 RWDD1 ENSG00000234315 IFIT2 ENSG00000233028 CYRIB DENND5A GMPSP1 SFXN4 AL357558.1 ADHFE1 ARHGEF1 LOC101928087 IPO9-AS1 TBC1D2 ENSG00000223646 ITK ADCYAP1R1 CREM ENSG00000197214 SRSF2
HAGHL ZNF818P ACER3 ENSG00000274755 CABP7-DT TRAPPC4 SCLT1 HR AC008761.1 CHD1 RNU6-645P VAX2 ADD1 AL132642.1 RHOU ADAMTS15 HSDL2 ENSG00000230777 SHOC1 ENSG00000275348 AL512598.1 ENSG00000279128 MYOM2 ZNF184 LAMTOR4
ENSG00000225098 HLA-C AL583803.1 SPATA4 ENSG00000218586 SLC9A5 RHOG SPATA32 AP003419.3 MIR6079 KRTAP4-7 IGHVII-30-1 GBA3 EEF1A1P45 FCGR1BP PRPF40A RBM12B MT-ND4L MT-TM RAB24 MTRES1 NFKBID NFXL1 ENSG00000251015 TBC1D13
MT1E RASD1 ABTB1 COL26A1 THAP9 KLHDC8B LINC01950 ENSG00000227589 ENSG00000257767 EAF1 FLT3LG RBM11 AL139246.1 IFT70B H3P33 DDX51 SPATA2 CCDC69 CCL28 ENSG00000280369 AP001160.3 CFAP96 CHKA RGS7BP ASAH1
L1TD1 MRPL58 GRK6 ENSG00000186369 RPL36P20 ENSG00000240338 ZSCAN30 RNY1 DLGAP1-AS3 SLC35A2 SHLD3 DEFA8P RN7SKP54 ENSG00000279901 KIRREL2 RPL39 ZNF585A MEA1 ENSG00000240652 RIF1 TSSK4 EIF5A BHLHE22 RCOR3 ENSG00000235816
AL591848.3 FAM13B AC106028.5 EVA1C EEF2 MBL1P ENSG00000229582 CITED1 RN7SL586P LINC01121 HIST2H2AA4 LOC105372705 TMEM106A TOR1AIP2 CSNK1E YIF1A ENSG00000279476 LRRIQ1 RPL36AP48 ENSG00000225360 SLC33A1 ENSG00000265469 TFPI P2RY11 AC003992.1
AC108693.2 CPXM1 RNF215 MIR124-1HG PTTG1 C16orf86 AC008906.2 AC105345.1 CHST1 NCF4 CCL21 TTYH1 ATF3 ARHGEF6 GATAD2A LOC101928937 ADK ACOT13 AC097641.2 AC025165.5 AC126177.8 CCN4 MRFAP1L1 CENATAC ENSG00000276685
TGIF2 LOC105377259 CRYGN ENSG00000225871 SOAT1 CRCP RAD50 HIGD2B CCDC66 PLA2G4C COA3 HSP90AB2P MUC4 PAX6 PPP1R14C C1orf198 GRIA4 ENSG00000234332 FSCN3 PRPS2 RPS19BP1 MIXL1 S100Z TMEM100 LOC105374796
ZNF219 ENSG00000269110 ENSG00000279148 UPP2 ABHD17C ENSG00000242729 LINC01124 ELP5 TCF7 LINC01511 MTA1-DT ANO4 ZSWIM3 TATDN3 ENSG00000271959 CBLC SUPV3L1 CNPY1 ENSG00000283142 AC100791.3 SFTA3 ENSG00000257883 MMP14 AL157871.6 NAF1
MS4A6E AC006504.7 OXLD1 ENSG00000253320 RPS15AP19 LINC02328 VN1R76P UFSP2 BTD LZTR1 POMGNT2 AL354919.2 ENSG00000268589 JPH1 TFPI2 B3GALNT1 AL592166.1 ZNF528 SCNN1A AC007950.2 NRP1 TM6SF2 OTP AC008406.2 NOX4
RNY4P14 DCST2 TRIM2 MCC ENSG00000226912 AL355310.3 CBFA2T3 TNNI2 GIPR PEA15 PPIAP68 ENSG00000196741 AL137230.1 CT45A1 DBNDD1 CDC14B AL049840.4 LAMA3 HABP4 ASPM SSTR1 DNAJC1 RPGRIP1L MSI2-AS1 TMEM215
EBF1 DYRK2 RN7SKP223 ENSG00000216425 CXCR3 ENSG00000249141 CWH43 ENSG00000279014 LMNTD1 NUDT19P4 AC108134.2 CHTF18 FBXL9P LOC105371279 ST6GAL2 NUP155 CCT6A ZNF205 MIR4258 GPR135 MIR96 LINC02746 DPP10-AS1 NOL3 AL137127.1
ENSG00000261459 RPL32P23 DLEU1-AS1 GP1BA CDH2 TMCO2 GRAMD1B ICAM2 SNORD37 H3C11 ENSG00000254427 MIR4655 CD180 INTS2 SIGLECL1 THSD1 ENSG00000254333 SNORA60 BEX1 MYO1F STXBP5-AS1 ENSG00000214975 ENSG00000234521 AC093459.1 INTS15
TRIM54 NRG1-IT1 LOC105375750 NME8 COX20 IQGAP1 GOLGA8A DMRTA2 SLC36A4 SLC3A2 ENSG00000217404 RNA5SP157 AC104463.1 MIR548AG2 FPR3 AP1G1 ENSG00000270969 SARS2 NEK2-DT UFD1 TSSC4 OIP5-AS1 FBXO27 AC233992.3 AC119403.1
